Organism: Homo sapiens
Source: Harmonizome dataset GO Biological Process Annotations 2023
Set type: biological process
Association: gene-biological process associations from curated gene annotations
Measurement: association by literature curation

Genes (26):
AJUBA, ARRDC3, CIT, CORO7, DLG5, FRMD1, FRMD6, IQCJ-SCHIP1, LIMD1, MAP2K3, MAPK14, MARK3, MOB3B, NEK8, NF2, NUAK2, SCHIP1, SHANK2, SOX11, SRC, TIAL1, VGLL4, WTIP, WWC1, WWC2,
WWC3

Gene set: regulation of hippo signaling
Any process that modulates the frequency, rate or extent of hippo signaling. (Gene Ontology, GO_0035330)
Link: http://amigo.geneontology.org/amigo/term/GO_0035330
